Organism: Homo sapiens
Source: HGNC gene groups

Members (6):
VTRNA1-1, VTRNA1-2, VTRNA1-3, VTRNA2-1, VTRNA2-2P, VTRNA3-1P

Gene group: Vault RNAs (VTRNA)
Many eukaryotic cells contain large ribonucleoprotein particles in the cytoplasm known as vaults. The vault complex comprises the major vault protein (MVP), two minor vault proteins (VPARP [PARP4] and TEP1), and a variety of small untranslated RNA molecules. Given the association with the nuclear membrane and the location within the cell, vaults are thought to play roles in intracellular and nucleocytoplasmic transport processes. Also, given that the structure and protein composition are highly conserved among species, it is believed that the roles vault plays are integral to eukaryotic function. References: PMID:19491402, PMID:30773316, PMID:32090359.
Identifier: HGNC group 852
Parent terms: subgroup of Non-coding RNAs
